Organism: Homo sapiens
Source: Gene Ontology annotations
Aspect: biological process
Evidence codes: IDA direct assay; IEA electronic annotation

Genes annotated directly (1):
- SEPSECS (Sep (O-phosphoserine) tRNA:Sec (selenocysteine) tRNA synthase): involved in, IDA PMID:17142313; IEA

GO term: conversion of seryl-tRNAsec to selenocys-tRNAsec
The modification process that results in the conversion of serine, carried by a specialized tRNA(ser) (which can read a UGA anticodon), to selenocysteine.
Identifier: GO:0001717
Parent terms: is a charged-tRNA amino acid modification
